Set: MANEAL
Species: Homo sapiens
Database: Enrichr library BioPlex 2017
Set type: proteins that physically interact with the named protein or belong to its complex
Resource: http://bioplex.hms.harvard.edu/

Genes (17):
ADAM33 ASIC4 ATP1B3 BCHE CSGALNACT2 GAA GGT7 HS3ST2 IL17RC MME NAAA PEX19 PLXDC2 SIAE SLC22A9 SLC39A12 ST3GAL4
